Organism: Mus musculus
Source: Alliance of Genome Resources disease annotations
Evidence codes: IEA electronic annotation

Associated genes (1):
- Fancm (Fanconi anemia, complementation group M): implicated via orthology, IEA based on FANCM (Hsa)

Disease: primary ovarian insufficiency 15
A primary ovarian insufficiency that is characterized by onset of oligomenorrhea in the third decade of life, with small ovaries, reduced number of follicles, and elevated gonadotropic hormones and that has material basis in homozygous mutation in the FANCM gene on chromosome 14q21.
Identifier: DOID:0080872
Synonyms: POF15; premature ovarian failure 15
Parent terms: is a autosomal recessive disease; is a primary ovarian insufficiency
